# chromosome 2q37 deletion syndrome

Organism: Homo sapiens
Source: DISEASES (Jensen lab), knowledge channel; confidence from 1 to 5

A chromosomal deletion syndrome characterized by variable features, likely resulting from different sized deletions, including; brachydactyly type E, short stature, mild to moderate intellectual disability, behavioral abnormalities, and dysmorphic facial features that has material basis in heterozygosity for a contiguous deletion of several genes on chromosome 2q37.2.

Genes annotated directly (1):
- HDAC4 (histone deacetylase 4): confidence 5, MedlinePlus

Identifier: DOID:0111704
Synonyms: 2q37 deletion syndrome; 2q37 microdeletion syndrome; Albright's hereditary osteodystrophy-like syndrome; Albright hereditary osteodystrophy-like syndrome; Albright hereditary osteodystrophy type 3; BDMR
Parent terms: is a chromosomal deletion syndrome
